Compound: GSK2373693A
Species: Homo sapiens
Database: Probes & Drugs

Targets (4):
- PIK3CA (phosphatidylinositol-4,5-bisphosphate 3-kinase catalytic subunit alpha): biochemical pActivity 6.0
- PIK3CB (phosphatidylinositol-4,5-bisphosphate 3-kinase catalytic subunit beta): biochemical pActivity 8.7; cellular pActivity 8.47
- PIK3CD (phosphatidylinositol-4,5-bisphosphate 3-kinase catalytic subunit delta): biochemical pActivity 7.4
- PIK3CG (phosphatidylinositol-4,5-bisphosphate 3-kinase catalytic subunit gamma): biochemical pActivity 6.3
